TG(18:1(9Z)/18:1(9Z)/20:3(8Z,11Z,14Z))[iso3]
Homo sapiens, Harmonizome dataset HMDB Metabolites of Enzymes

Link: http://www.hmdb.ca/metabolites/HMDB10463
Set type: metabolite
Association: protein-metabolite associations by manual literature curation
Measurement: association by literature curation

Genes (26):
PNLIPRP2, MOGAT2, DGAT1, PNPLA2, PNPLA4, LIPG, APOC2, CES1, MOGAT3, LIPE, PLIN4, PNPLA3, DGAT2, LIPF, MTTP, MOGAT1, PNLIP, PNLIPRP1, P4HB, GPAT3, LIPC, PNLIPRP3, MGLL, LPL, CEL,
PLB1
